GO term: cytochrome-c peroxidase activity
Species: Aspergillus nidulans FGSC A4
Database: Gene Ontology annotations
Description: Catalysis of the reaction: 2 ferrocytochrome c + H2O2 = 2 ferricytochrome c + 2 H2O.
Identifier: GO:0004130
Parent terms: is a peroxidase activity
Aspect: molecular function
Evidence codes: IEA electronic annotation; ISS sequence or structural similarity

Genes annotated directly (1):
- ccp1: enables, IEA; ISS
